Organism: Candida albicans SC5314
Source: Gene Ontology annotations
Aspect: biological process
Evidence codes: IEA electronic annotation

Genes annotated directly (1):
- CDC24 (Rho family guanine nucleotide exchange factor): acts upstream of or within, IEA

GO term: establishment or maintenance of bipolar cell polarity
Any cellular process that results in the specification, formation or maintenance of a bipolar intracellular organization or cell growth patterns.
Identifier: GO:0061245
Parent terms: is a establishment or maintenance of cell polarity
